Organism: Sus scrofa
Source: Gene Ontology annotations
Aspect: cellular component
Evidence codes: IEA electronic annotation

Genes annotated directly (2):
- CASP9: part of, IEA
- CFLAR (CASP8 and FADD like apoptosis regulator): part of, IEA

Further genes annotated to more specific terms (6):
- CAPNS1 (calpain small subunit 1)
- GPAA1 (glycosylphosphatidylinositol anchor attachment 1)
- PIGK (phosphatidylinositol glycan anchor biosynthesis class K)
- PIGS (phosphatidylinositol glycan anchor biosynthesis class S)
- PIGT (phosphatidylinositol glycan anchor biosynthesis class T)
- PIGU (phosphatidylinositol glycan anchor biosynthesis class U)

GO term: caspase complex
A protein complex that contains one or more cysteine-type endopeptidases (also called caspases), which give the complex a peptidase activity with specificity for the hydrolysis of aspartyl bonds. These complexes may be involved e.g. in apoptotic or inflammation processes.
Identifier: GO:0008303
Synonyms: cysteine-type endopeptidase complex
Parent terms: is a endopeptidase complex
Child terms with annotated genes: GPI-anchor transamidase complex (5); calpain complex (1)
